Transcription factor: ZNF347 (zinc finger protein 347)
Species: Homo sapiens
Database: ChEA3 tissue library, retina
Content: genes co-expressed with the factor in samples of this tissue

Co-expressed genes (300):
TPM3P9, ZNF562, ZNF101, ZNF383, CRYBB2P1, ZNF26, ZNF493, ZNF506, SLC35E3, ZDHHC15, ZNF585B, KLF8, ZNF19, GK5, ZNF480, ZNF850, GPR82, LHFPL5, CYB5R5, NEDD4, NXNL2, HYKK, KIR3DX1, ZNF442, TCEANC2,
ZNF430, CECR7, PCDHA4, HELB, KIAA2012, ZNF766, ATP10B, TAC4, MCM9, MCOLN2, ZNF829, TCAF2, LRRC74B, ZNF527, RP5-1000K24.2, ZNF200, ANKLE1, EPPIN, RP11-307A17.2, ASB4, CFAP251, SHISAL2A, POTEC, COL28A1, BTNL9,
ZSCAN30, ANKRD20A19P, C2orf92, SKINT1L, TBC1D8B, CTC-281F24.3, TTC34, AC004980.9, AL356289.1, ANXA13, AC073065.3, AC079753.4, CDH26, CYB5R4, MTND6P14, RAD51D, C4orf36, ACSM2B, TAF8, RP11-9J18.1, CCDC30, NOS1, CHST12, FBXO24, SRD5A1,
SPATA6L, ZNF426, AC008072.1, ZNF788P, DIPK2B, ZNF675, WHAMMP2, ERVW-1, FAM221A, APOL4, SH2D3A, KPNA5, OR7E94P, ACSM5P1, ATP9B, FRK, CPN2, FBXO15, CFLAR, GLIPR1L2, B4GALNT2, RPL3L, VWA3B, NECTIN4-AS1, CYP46A1,
CCL28, ASTN2, TMC2, PPIAL4G, ARHGAP15, ABO, CFAP69, PRDM7, TPH2, TNFRSF9, ZNF774, UGT1A1, LPAL2, PPP5D1P, AL138479.3, MPV17L, PLA2G7, XAF1, KATNAL2, TRPM8, KLHL6, FAM241A, ACSM2A, ZNF571, SULT1B1,
CA5A, ALG11, ZNF225, IQCF3, RPL23AP82, ZNF814, ADGRF1, CLEC4E, USHBP1, AC079248.1, CEACAM22P, DYNAP, HTN3, NFX1, ANKRD20A3P, TOGARAM2, LRRC77P, SFT2D2, RP11-286N22.8, ST13P12, CCDC122, ASB3, OLA1P3, ZBTB8B, MX2,
PGBD2, MTCO3P17, SEL1L2, MROH7, MORC4, SCIMP, FGF13, ATAD3C, RP11-368M16.3, SPN, CTD-3088G3.8, RP11-402K9.1, OPRM1, AP002962.1, ZNF557, IKZF3, INO80C, KLRD1, ITK, AL596220.1, ITIH6, ORC4, FCRL5, THUMPD1, FIRRM,
CCDC125, REL, LINC02898, TPRXL, KCNV1, DUX4, SPATA2P1, SULT1C5P, MS4A10, MYORG, ABCA9, C8orf34, HTN1, SHC4, TMEM45A, MTCYBP16, CD1A, CD226, MOSPD2, PCDHB1, ADGRF2P, CFAP54, AKR1B15, EFCAB11, MTCO3P13,
OR2A9P, WHAMMP3, RP11-167N24.3, GOLGA2P11, RP11-749H20.3, SLC19A3, CYP4F8, RP3-454G6.2, TAMM41, LINC00680, DELEC1, CNR2, SPINK9, CTCFL, MTO1, MTND5P3, ODF2L, ACSF3, OR4A14P, GYG2P1, HNRNPA1P54, C5AR2, RP11-74M13.4, IDO2, DNAH3,
RP11-169D4.4, TMPRSS11BNL, LCLAT1, TMEM182, HLA-DQA1, HINFP, RP11-15J10.8, TMEM212, ANKEF1, ZNF630, RHOH, HTRA4, GNRHR2, SCML4, LMNTD1, SLC11A1, ZNF585A, APOB, TMEM116, FAM153CP, IGFL2, FFAR4, RBM28, MTRFR, KCNJ5,
TBC1D32, TMEM213, AR, MIPOL1, WDPCP, ZNF556, SLFN12L, FCGR2B, RPS6KA5, PRND, HMGB1P17, ZNF114, EFCAB5, SIGLEC10, CCDC144A, FSIP2, ARHGAP28, MTND5P32, SUCLG2P4, RP11-386I23.1, MACC1, GSDMB, REXO1L1P, RP11-159F24.2, MYLK3,
TAT, ZKSCAN3, BLOC1S6, FAM180B, CAPS, ADAM32, CYP4F11, ZNF44, KIAA1328, RP11-526A4.1, GPX6, ZNF66, NANOG, APELA, GSTO2, TMEM236, ADAMTS4, KRT26, SLC38A6, ANKRD26P1, CCDC169, SULT2A1, TFPI, GRAMD4P3, PLA2G4D
